# CSNK1A1

Organism: Homo sapiens
Source: Harmonizome dataset KEA Substrates of Kinases
Set type: kinase
Association: substrate-kinase associations from low-throughput or high-throughput phosphoproteomics data
Measurement: association by data aggregation

casein kinase 1, alpha 1.  (NCBI Entrez Gene Database, 1452)

Genes (89):
RPS6KA1 CREM IFNAR1 OCLN PPP1R1B ACTB CTPS2 KCNIP3 MDM4 CDK5 TARDBP PCLO EPB41L3 CTNNB1 TP53 NEK6 SLC4A1 HIRIP3 TRPM4 RHOB HDAC1 DEPTOR LEMD3 CAPN1 CASQ1
EHD2 RPS6KA4 IRS1 PRKD2 NEFM TBX21 AHCYL1 ATP1A1 LRP6 BSN PSEN2 DLGAP4 SON EIF6 CARD11 ATF1 SLC24A2 ARID3A PRKN EIF2B5 USP10 CREB1 FAS YWHAQ NFAT5
CNOT12 PDCL3 CSNK1E TNK2 BACE1 CDCA7 DLGAP2 VHL TNF STON1 MARCKSL1 CLTB FOXO1 SNCA DPF2 FADD SLC18A2 LGALS3 APC ECE1 PHLPP1 FOXG1 AKT2 GJC1 CDC25A
CSN2 STN1 NFASC BLK HNRNPC CDH1 NFATC3 ENAM DAGLA RTF1 YWHAZ BID SAT1 PRG4

Link: http://www.ncbi.nlm.nih.gov/gene/1452
